microRNA set: GO0042048 olfactory behavior
Species: Mus musculus
Database: miEAA, miRWalk GO mature

microRNAs (6):
mmu-miR-17-5p, mmu-miR-19b-3p, mmu-miR-26a-5p, mmu-miR-340-5p, mmu-miR-541-5p, mmu-miR-9-5p
